Pelvic inflammatory disease (PID)
Homo sapiens, Enrichr library PheWeb 2019

Set type: genes mapped to variants associated with a trait
Resource: http://pheweb.sph.umich.edu/

Genes (22):
AL133318.1, CAPN13, CD5, CDYL, COL6A5, HSPA12A, JDP2, KSR2, LRP1B, LSAMP, LST3, PCDH9, PRKAR1B, PRMT6, RNF150, SLC2A13, SLCO1B3, SLCO1B7, TMEM174, TUSC3, UST, VPS37C
